Organism: Macaca mulatta
Source: Gene Ontology annotations
Aspect: biological process
Evidence codes: IEA electronic annotation

Genes annotated directly: involved in, IEA (5):
GRB10, ROBO1, MT3, PRKCB, PRKD2

GO term: positive regulation of vascular endothelial growth factor receptor signaling pathway
Any process that activates or increases the frequency, rate or extent of vascular endothelial growth factor receptor signaling pathway activity.
Identifier: GO:0030949
Synonyms: positive regulation of vascular endothelial growth factor receptor signalling pathway; positive regulation of VEGF receptor signaling pathway; positive regulation of VEGF receptor signalling pathway; up regulation of vascular endothelial growth factor receptor signaling pathway; up-regulation of vascular endothelial growth factor receptor signaling pathway; upregulation of vascular endothelial growth factor receptor signaling pathway
Parent terms: is a positive regulation of signal transduction; is a regulation of vascular endothelial growth factor receptor signaling pathway
Regulates: positively regulates vascular endothelial growth factor receptor signaling pathway
